# GO0032786 positive regulation of dna dependent transcription elongation

Organism: Mus musculus
Source: miEAA, miRWalk GO mature

microRNAs (4):
mmu-miR-425-5p, mmu-miR-19b-3p, mmu-miR-26a-5p, mmu-let-7b-5p
